Organism: Canis lupus familiaris
Source: Gene Ontology annotations
Aspect: molecular function
Evidence codes: IBA biological aspect of ancestor; IEA electronic annotation

Genes annotated directly (5):
- LTN1 (listerin E3 ubiquitin protein ligase 1): enables, IBA; IEA
- A0A8I3MDV1: enables, IBA
- A0A8I3NNB4: enables, IBA; IEA
- A0A8I3S624: enables, IBA
- NEMF (nuclear export mediator factor): enables, IBA; IEA

Genes annotated directly: enables, IEA (11):
OLA1, MRRF, A0A8I3RYR0, DHX33, MALSU1, EIF6, NMD3, GTPBP6, MTRFR, ZNF574, MTRES1

Further genes annotated to more specific terms (1):
GTPBP10

GO term: ribosomal large subunit binding
Binding to a large ribosomal subunit.
Identifier: GO:0043023
Parent terms: is a ribosome binding
Child terms with annotated genes: mitochondrial large ribosomal subunit binding (2)
